intracellular membrane-bounded organelle
Macaca mulatta, Gene Ontology annotations

Organized structure of distinctive morphology and function, bounded by a single or double lipid bilayer membrane and occurring within the cell. Includes the nucleus, mitochondria, plastids, vacuoles, and vesicles. Excludes the plasma membrane.

Identifier: GO:0043231
Synonyms: intracellular membrane-enclosed organelle
Parent terms: is a membrane-bounded organelle; is a intracellular organelle
Child terms with annotated genes: nucleus (6525); mitochondrion (1510); vacuole (620); endoplasmic reticulum (1592); endoplasmic reticulum-Golgi intermediate compartment (82); Golgi apparatus (1241); cis-Golgi network (87); platelet dense tubular network (9); microbody (119); intracellular vesicle (1749); migrasome (5); omegasome (5)
Aspect: cellular component
Further genes annotated only to more specific terms: 10734
Evidence codes: ISS sequence or structural similarity

Genes annotated directly (1):
- CYP4F11 (cytochrome P450 family 4 subfamily F member 11): located in, ISS
